GO term: positive regulation of sterigmatocystin biosynthetic process
Species: Aspergillus nidulans FGSC A4
Database: Gene Ontology annotations
Description: Any process that increases the rate, frequency, or extent of sterigmatocystin biosynthesis. Sterigmatocystin biosynthetic processes are the chemical reactions and pathways resulting in the formation of sterigmatocystin, a carcinogenic mycotoxin produced in high yields by strains of the common molds.
Identifier: GO:0010914
Parent terms: is a regulation of sterigmatocystin biosynthetic process; is a positive regulation of secondary metabolite biosynthetic process
Regulates: positively regulates sterigmatocystin biosynthetic process
Aspect: biological process
Evidence codes: IGI genetic interaction; IMP mutant phenotype

Genes annotated directly (13):
- aflR: acts upstream of or within, IGI with AspGD:ASPL0000075795 PMID:22283524; IMP PMID:8662194
- ANIA_08741 (protein mtfA): acts upstream of or within, IMP PMID:24066102
- flbA (developmental regulator FlbA): acts upstream of or within, IMP PMID:9305634; IMP PMID:9339347
- fluG (extracellular developmental signal biosynthesis protein FluG): acts upstream of or within, IMP PMID:9339347
- gpgA (protein gpgA): acts upstream of or within, IMP PMID:16467480
- laeA (protein laeA): acts upstream of or within, IMP PMID:15075281; IMP PMID:18556559
- lreA (GATA transcription factor LreA): acts upstream of or within, IMP PMID:18291652; IMP PMID:20816830
- mpkB (mitogen-activated serine/threonine-protein kinase mpkB): acts upstream of or within, IMP PMID:18378656
- rcoA (protein rcoA): acts upstream of or within, IMP PMID:11260466
- rsmA (protein rsmA): acts upstream of or within, IGI with AspGD:ASPL0000059499 PMID:20935144; IMP PMID:22283524; IMP PMID:23154967
- sfaD (G protein subunit beta): acts upstream of or within, IMP PMID:16467480
- stcS: acts upstream of or within, IMP PMID:7486998
- velB (protein velB): acts upstream of or within, IMP PMID:18556559
